O-ANISIDINE
Homo sapiens, DSigDB

Evidence: PubChem bioassay activity

Targets (1):
- AHR (aryl hydrocarbon receptor): AhR Potency (uM) 64.6219 uM
